Organism: Homo sapiens
Source: Enrichr library ARCHS4 TFs Coexp
Set type: genes whose expression correlates most with the named gene across public RNA-seq samples
Resource: http://amp.pharm.mssm.edu/archs4

Genes (299):
TRA2A, ZFYVE16, ELAVL2, QSER1, PCNX2, KIAA1958, MCF2, KDM5B, ZNF736P9Y, SENP2, OSTC, SALL2, BEND4, ZNF93, ZNF649, C9orf72, ZNF195, NOP58, TRIM24, HMGN1P14, TRIM36, TRIM71, TASOR, ZNF883, ANP32E,
NUDT21, HAT1, RPL39L, EAF1, DRAXIN, G2E3, MORF4L1, DHX36, CLNK, ZWILCH, GULP1, RND2, SNRPN, PGAP1, C6orf62, FAM117B, ELAVL4, HNRNPH1, SEMA6A, ZNF99, RFTN2, SEPHS1, TIA1, NR6A1, TMEM167A,
DNAJA2, C2orf69, STMN1, GLDC, APELA, SRSF6, PTBP2, CWC27, SMARCA5, VRTN, VASH2, AMER2, ZNF418, CHD7, CEP162, CHEK1, ZNF320, VMA21, SBNO1, RP11-354K4.1, CCND2, TLCD5, BARD1, DHX33, LSM5,
CXADR, ZNF486, EXOSC8, FAM110B, STOX2, NFYB, ELOVL6, FNDC9, GLMN, PCDHB1, PSMA4, NAA25, ZNF43, ZBED5, XRCC5, WDR35, SRGAP2B, ZSCAN23, AC022182.2, NMUR2, JADE1, PPAT, SET, PTPRG, LDHB,
SUMO2, CWC22, ZDHHC15, ZNF714, FOXI3, HAUS1, DYNC1LI1, SKP1, RNF2, SRP9, DAZL, AC009948.7, STAU2, SNAPC3, LUZP4, ZNF791, SOX4, VN1R87P, MED4, SUGT1, RP11-240B13.2, AASS, LONRF1, C18orf54, NFIB,
IGDCC4, ZNF254, ZNF532, FBXL16, ANKRD18CP, FAM171B, GTF2F2, ZNF286B, TSHZ3, ABRAXAS1, ZNF462, HYCC1, ZNF518A, NLGN4X, PFDN4, HDX, MSANTD3-TMEFF1, UBTD2, MSH2, ZNF738, SOX14, KLHL7, SRSF3, CALM2, UBE2N,
CSTF3, DPPA4, RMI1, CBX5, MRPL42, GLB1L3, NPAT, FAM124A, L1TD1, REST, EEF1B2P1, PHC1, ABI2, KIF20B, DCLRE1C, USP28, BTF3L4, DCP2, DNMT3B, TMEM170A, ADH5, DEPDC1B, DPY30, ZNF431, ZNF273,
FKBP3, SRSF10, POU5F1, BAG4, PSIP1, UBA6, HHLA1, SEPTIN7, GJC1, ABHD12B, VSIG10, EIF4E, PRDM14, JARID2, AEBP2, ZNF286A, UGP2, FASTKD2, CNMD, MMS22L, DDX43, TET1, ZNF271P, CDCA7L, JAKMIP2,
CRIPTO, FNBP1L, POU2F1, CEBPZ, SLC16A1, GABRQ, ZNF826P, LRRC37A, SUMO1, ETNK1, AGO1, NOP56P3, USP44, EEF1E1, WDHD1, SINHCAF, ZNF880, RP11-382A20.3, RPS3AP35, GTF2IRD1P1, SEC63, TERF1, RO60, ESCO1, ADNP,
LRRN1, RIMKLB, DCUN1D1, SAMD8, BCAT1, HNRNPDL, ZNF770, POLR3G, SSB, CRIPTO3, ZNF677, TCF12, TTC39C, PIMREG, NFIA, MATR3, NASP, ZIK1, HDAC2, PDPN, ZFP82, CREB1, TRIM45, CADM1, SLC7A3,
GTF2E1, FZD3, UBXN2B, DNMT3A, SP4, ZIC2, WNK3, SUZ12P1, DPYSL2, HSF2, LSM12, ZNF626, TAF9B, NUDT11, CCDC88A, LLNLF-187D8.1, TAF1B, EXTL2, SOX11, EIF3L, RP11-290L7.3, TNKS, NANOG, ENAH, CECR2,
TENT4B, TCP1, NCBP2, TRIM59, ADD2, SLC35F1, NREP, CENPK, RPP30, SMC3, PSMA3, SLC39A10, VSX2, FGD4, NAE1, AQR, ZFP42, HELLS, SRGAP2C, BZW1, SALL4, RRP15, SKIL, MTA3

Gene list: RBPJ human tf ARCHS4 coexpression
